Organism: Gallus gallus
Source: Gene Ontology annotations
Aspect: molecular function
Evidence codes: IBA biological aspect of ancestor; IEA electronic annotation

Genes annotated directly (1):
- F1P137: enables, IEA; IBA

GO term: methionine-tRNA ligase activity
Catalysis of the reaction: ATP + L-methionine + tRNA(Met) = AMP + diphosphate + L-methionyl-tRNA(Met).
Identifier: GO:0004825
Synonyms: methionyl-tRNA synthetase activity
Parent terms: is a aminoacyl-tRNA ligase activity
